microRNA set: ERRFI1
Species: Homo sapiens
Database: miEAA, NPInter mature

microRNAs (37):
hsa-miR-627-5p, hsa-miR-548f-3p, hsa-miR-146a-3p, hsa-miR-1178-3p, hsa-miR-98-5p, hsa-miR-26b-3p, hsa-miR-30b-3p, hsa-miR-888-3p, hsa-miR-766-3p, hsa-miR-141-3p, hsa-miR-30c-1-3p, hsa-miR-519e-3p, hsa-miR-30a-3p, hsa-miR-302f, hsa-miR-579-3p, hsa-miR-200b-3p, hsa-miR-345-5p, hsa-miR-200a-3p, hsa-miR-499a-3p, hsa-miR-548e-3p, hsa-miR-4500, hsa-miR-569, hsa-miR-515-3p, hsa-miR-489-3p, hsa-miR-4330,
hsa-miR-378a-5p, hsa-miR-217-5p, hsa-miR-7-1-3p, hsa-miR-30d-3p, hsa-miR-4458, hsa-miR-1183, hsa-miR-30e-3p, hsa-miR-429, hsa-miR-548a-3p, hsa-miR-34b-3p, hsa-miR-200c-3p, hsa-miR-483-3p
